# Pectus carinatum

Organism: Homo sapiens
Source: Enrichr library Rare Diseases AutoRIF Gene Lists
Set type: genes associated with a disease
Resource: https://amp.pharm.mssm.edu/geneshot/

Genes (80):
- ACAN (aggrecan)
- ACE (angiotensin I converting enzyme)
- ACTB (actin beta)
- ADNP (activity dependent neuroprotector homeobox)
- APC (APC regulator of Wnt signaling pathway)
- APP (amyloid beta precursor protein)
- B3GAT3 (beta-1,3-glucuronyltransferase 3)
- B4GALT6 (beta-1,4-galactosyltransferase 6)
- B4GALT7 (beta-1,4-galactosyltransferase 7)
- BAD (BCL2 associated agonist of cell death)
- BAX (BCL2 associated X, apoptosis regulator)
- BCR (BCR activator of RhoGEF and GTPase)
- BRAF (B-Raf proto-oncogene, serine/threonine kinase)
- C2 (complement C2)
- CAST (calpastatin)
- CBS (cystathionine beta-synthase)
- CHRNA7 (cholinergic receptor nicotinic alpha 7 subunit)
- CLC (Charcot-Leyden crystal galectin)
- COL2A1 (collagen type II alpha 1 chain)
- CTSK (cathepsin K)
- DCC (DCC netrin 1 receptor)
- EFNB1 (ephrin B1)
- EFNB2 (ephrin B2)
- FBN1 (fibrillin 1)
- FEV (FEV transcription factor, ETS family member)
- FKBP10 (FKBP prolyl isomerase 10)
- FN1 (fibronectin 1)
- GALNS (galactosamine (N-acetyl)-6-sulfatase)
- GLB1 (galactosidase beta 1)
- GUSB (glucuronidase beta)
- HNF1B (HNF1 homeobox B)
- HP (haptoglobin)
- ITCH (itchy E3 ubiquitin protein ligase)
- KRAS (KRas proto-oncogene, GTPase)
- MAL (mal, T cell differentiation protein (MAL blood group))
- MAP2K1 (mitogen-activated protein kinase kinase 1)
- MARS2 (methionyl-tRNA synthetase 2, mitochondrial)
- MCC (MCC regulator of Wnt signaling pathway)
- MNAT1 (MNAT1 component of CDK activating kinase)
- MTM1 (myotubularin 1)
- MVP (major vault protein)
- NAGLU (N-acetyl-alpha-glucosaminidase)
- NALCN (sodium leak channel, non-selective)
- NDUFB8 (NADH:ubiquinone oxidoreductase subunit B8)
- NF1 (neurofibromin 1)
- NRAS (NRAS proto-oncogene, GTPase)
- OSCAR (osteoclast associated Ig-like receptor)
- PALM (paralemmin)
- PLA2G6 (phospholipase A2 group VI)
- POLE (DNA polymerase epsilon, catalytic subunit)
- POR (cytochrome p450 oxidoreductase)
- PTH (parathyroid hormone)
- PTPN11 (protein tyrosine phosphatase non-receptor type 11)
- RAF1 (Raf-1 proto-oncogene, serine/threonine kinase)
- RHO (rhodopsin)
- RIT1 (Ras like without CAAX 1)
- RPS6KA3 (ribosomal protein S6 kinase A3)
- SCD (stearoyl-CoA desaturase)
- SKI (SKI proto-oncogene)
- SLC2A10 (solute carrier family 2 member 10)
- SMAD2 (SMAD family member 2)
- SMAD3 (SMAD family member 3)
- SOS1 (SOS Ras/Rac guanine nucleotide exchange factor 1)
- SOX6 (SRY-box transcription factor 6)
- STS (steroid sulfatase)
- SZT2 (SZT2 subunit of KICSTOR complex)
- TCOF1 (treacle ribosome biogenesis factor 1)
- TGFB2 (transforming growth factor beta 2)
- TGFB3 (transforming growth factor beta 3)
- TGFBR1 (transforming growth factor beta receptor 1)
- TGFBR2 (transforming growth factor beta receptor 2)
- TIMP1 (TIMP metallopeptidase inhibitor 1)
- TNFRSF11B (TNF receptor superfamily member 11b)
- TNNT1 (troponin T1, slow skeletal type)
- TRIO (trio Rho guanine nucleotide exchange factor)
- TRPS1 (transcriptional repressor GATA binding 1)
- TUB (TUB bipartite transcription factor)
- VPS13B (vacuolar protein sorting 13 homolog B)
- VPS37A (VPS37A subunit of ESCRT-I)
- WLS (Wnt ligand secretion mediator)
